Organism: Mus musculus
Source: miEAA, miRBase Seed family mature

microRNAs (1):
- mmu-miR-125b-2-3p

microRNA set: CAAGUCA
